# abnormal enamel morphology

Organism: Mus musculus (genes given as human orthologs)
Source: Harmonizome dataset MPO Gene-Phenotype Associations
Set type: phenotype
Association: gene-phenotype associations from phenotyping studies of knockout mice
Measurement: association by various assays depending on phenotype

any structural anomaly of the hard outer coating of the exposed portion of the tooth (Mammalian Phenotype Ontology, MP_0002576)

Genes (29):
AGPAT2, AMBN, AMELY, ANTXR1, CHUK, DMP1, EDA, EDARADD, ENAM, FAM20A, FAM20C, GJA1, ITGA11, KLK4, LAMA3, LRP4, MMP20, MSX2, NECTIN1, NFE2L2, PAX9, POSTN, PTCH1, RUNX2, SLC24A4,
SOSTDC1, SP3, SP6, TGFB1

Link: http://www.informatics.jax.org/searches/Phat.cgi?id=MP:0002576
